Organism: Xenopus laevis
Source: Alliance of Genome Resources disease annotations
Evidence codes: IEA electronic annotation

Associated genes (2):
- ints6.L (integrator complex subunit 6 L homeolog): implicated via orthology, IEA based on INTS6 (Hsa)
- ints6.S (integrator complex subunit 6 S homeolog): implicated via orthology, IEA based on INTS6 (Hsa)

Disease: autosomal dominant intellectual developmental disorder 78
An autosomal dominant intellectual developmental disorder that is characterized by neurodevelopmental abnormalities including intellectual disability, language and motor delays, autism spectrum disorder, and epilepsy or seizures and that has material basis in heterozygous mutation in the INTS6 gene on chromosome 13q14.
Identifier: DOID:0081467
Synonyms: INTELLECTUAL DEVELOPMENTAL DISORDER, AUTOSOMAL DOMINANT 78
Parent terms: is a autosomal dominant intellectual developmental disorder
